# D-glucose import across plasma membrane

Organism: Macaca mulatta
Source: Gene Ontology annotations
Aspect: biological process
Evidence codes: IBA biological aspect of ancestor; IEA electronic annotation

The directed movement of D-glucose from outside of a cell, across the plasma membrane and into the cytosol.

Genes annotated directly (7):
- DHRS7C (dehydrogenase/reductase 7C): involved in, IEA
- HNF1A (HNF1 homeobox A): involved in, IEA
- SLC2A1 (solute carrier family 2 member 1): involved in, IEA; IBA
- SLC2A10 (solute carrier family 2 member 10): involved in, IEA
- SLC2A3 (solute carrier family 2 (facilitated glucose transporter), member 3): involved in, IEA; IBA
- SLC5A1 (solute carrier family 5 member 1): involved in, IBA; IEA
- SLC5A2 (solute carrier family 5 member 2): involved in, IBA; IEA

Genes annotated directly: involved in, IBA (7):
- SLC2A4 (solute carrier family 2 member 4)
- LOC715795 (solute carrier family 2, facilitated glucose transporter member 3)
- SLC5A4 (solute carrier family 5 member 4)
- SLC2A2 (solute carrier family 2 member 2)
- SLC2A9 (solute carrier family 2 member 9)
- SLC2A7 (solute carrier family 2 member 7)
- SLC2A5 (solute carrier family 2 member 5)

Further genes annotated to more specific terms (3):
SLC27A1 SLC27A4 ZDHHC7

Identifier: GO:0098708
Synonyms: glucose import across plasma membrane; glucose import into cell
Parent terms: is a hexose import across plasma membrane; is a D-glucose transmembrane transport
Child terms with annotated genes: glucose import in response to insulin stimulus (3)
